Organism: Mus musculus
Source: Enrichr library MGI Mammalian Phenotype Level 4 2024
Set type: genes associated with a phenotype
Resource: http://www.informatics.jax.org/

Genes (237):
Plppr5 Vldlr Clcn1 Fgd5 Fgf12 Hjv Tmsb4x Tppp SLC26A10P Psmc6 Mettl23 Scamp5 Nos2 Tgds Sox18 Zpld1 Otogl Lrrtm1 Slc10a4 Cnp Pudp Prss8 Ano2 Scg5 Tanc2
Ptms Grik3 Dsg1a Cdh11 Milr1 Nfatc1 Ccr8 Kat8 Prkag2 Rap2b Tiprl Fubp1 Antkmt Zbtb5 Dagla Kdm3a Nptn Lrit3 Kcnj3 Pcdh20 Vrk1 Snx6 Lemd3 Fscn1 Zbtb32
Sbf1 Arap3 Stx16 Ajap1 Dcaf10 Lrrc15 Kif1b Zfp512 Negr1 Cyb5d2 Asf1a Dalrd3 Kif3b Smarcc2 Sox14 Tube1 Cers5 Atp6v1b2 Mmaa Dock4 Tmod2 Rnf20 Zfp212 Ncoa2 Rnf10
Plin4 M6pr Il9r Rsad2 Fyco1 Ofcc1 Krtcap2 Irx1 AKR1C4 Sbspon Lcn2 Hirip3 Ngfr Nrsn1 Nisch Macrod2 Sart1 Cdc42ep3 Shox2 Prpf6 Lamtor4 Zdhhc7 Csf2rb Iqsec3 Dnajb3
Strc Cacna1b Kcnf1 Ncf1 Vps13c Vti1a Abca9 Aldoa Nucb1 Lpar6 Rab11fip3 Sgsm3 Zfhx2 Ssu72 Tspan13 Lima1 Dgkq Brd3 Strn4 Nsf Gpr101 Pogz Trim47 ZNF780A Wscd2
Bbs4 Leprotl1 Zbtb43 Dcaf11 Cops7a Lrrc4b Mecp2 Pcdh18 Cnot7 Ap3s2 Slitrk2 Acadsb Stxbp5l Grp Tenm4 Panx1 Neil2 Lrfn5 Phf8 Elmod1 Lgi4 Tmem151b Slc35h1 Txndc5 Zhx3
Msx1 Fzd1 Csnk2a2 Strn3 Prr15l Ndufv3 Jak3 Dsc3 Gnb2 Actr3b Trak2 Postn Elfn1 Ecpas Comt Slc22a3 Myh1 Cbr3 Ikzf4 Defb1 Syncrip Bpifa2 Zfyve19 Syt7 Xylt1
Ube3a Napb Sdha Capza1 Tbr1 Cttn Kcne1 Atf2 Rer1 Kbtbd7 Fgf10 Nr1d1 Zfp42 Shisa4 Atp2b3 Kcnt1 Lmo1 Osbpl8 Zfp281 Elfn2 Epha3 Fbxo25 Samd11 Ap4e1 Ptp4a3
Chst10 Cdip1 Epb41l1 Nsun5 Chst8 Sacm1l Anks1 Kcnd3 Pxdn Ilkap Rab6b Atp1b3 Prep Dapl1 Nol4 Myo3a Dennd1a Nars2 C6ORF118 Tmem184b Ncald Tnrc6b Slc6a6 Strbp Rasgef1b
Cxxc4 Tpgs2 Rgp1 Robo1 Sf3b3 Syn3 Rab11fip4 Cnr1 Zc3h7a Mplkip Nedd4 Pdss2

Gene set: Decreased Thigmotaxis MP:0020870
